EXOSC5 (Homo sapiens): relations recorded in curated interaction databases

EXOSC5 interacts with ACOT11 (IntAct/BioGRID) [PMID 32296183]; ADAMTSL4 (IntAct/BioGRID) [PMID 32296183]; AICDA (IntAct/BioGRID) [PMID 21255825]; BIRC2 (IntAct/BioGRID) [PMID 25416956, 32296183]; BORCS6 (IntAct/BioGRID) [PMID 32296183]; C1D (IntAct/BioGRID) [PMID 24981860, 26496610, 28514442, 33961781]; CALCOCO2 (IntAct/BioGRID) [PMID 25416956]; CAPN10 (HPRD) [PMID 16189514]; CCDC88B (IntAct/BioGRID) [PMID 32296183]; CDK5RAP1 (BIND/IntAct/BioGRID) [PMID 15231747]; CDK9 (BioGRID) [PMID 17643375]; CEP55 (BioGRID) [PMID 34133714]; CPSF7 (BioGRID) [PMID 34133714]; CUL3 (IntAct/BioGRID) [PMID 21145461]; DAAM2 (BioGRID) [PMID 32296183]; DDIT4L (IntAct/BioGRID) [PMID 32296183]; DDRGK1 (BioGRID) [PMID 32807901]; DDX17 (IntAct/DIP) [PMID 18334637]; DECR1 (IntAct/BioGRID) [PMID 26496610]; DHRS2 (IntAct/BioGRID) [PMID 21988832]; DIS3 (IntAct/BioGRID/HPRD) [PMID 11719186, 20531386]; DIS3L (IntAct/BioGRID) [PMID 20531386, 24981860, 26496610, 33961781]; DMRTB1 (BioGRID) [PMID 30217970, 34133714]; DOCK8 (IntAct/BioGRID) [PMID 25416956]; DOT1L (BioGRID) [PMID 35850772].
EXOSC5 interacts with E2F1 (BIND) [PMID 12808131]; EFHC2 (IntAct/BioGRID) [PMID 32296183]; EIF4E2 (IntAct/BioGRID) [PMID 24981860]; ESR1 (IntAct/BioGRID) [PMID 31527615]; ESR2 (BioGRID) [PMID 29509190]; EXOSC1 (BIND/IntAct/DIP/BioGRID/HPRD) [PMID 11719186, 11812149, 12419256, 15231747, 19060904, 24981860 and 12 more]; EXOSC10 (BIND/IntAct/DIP/BioGRID/HPRD) [PMID 11719186, 11812149, 15231747, 21255825, 22939629, 24981860 and 6 more]; EXOSC2 (IntAct/DIP/BioGRID/HPRD) [PMID 11719186, 22939629, 24981860, 25043052, 26344197, 26496610 and 2 more]; EXOSC3 (BIND/IntAct/DIP/BioGRID/HPRD) [PMID 11719186, 12419256, 15231747, 17185417, 20531389, 21255825 and 10 more]; EXOSC4 (IntAct/DIP/BioGRID/HPRD) [PMID 11719186, 20531386, 22939629, 24981860, 25043052, 26344197 and 3 more]; EXOSC6 (IntAct/DIP/BioGRID/HPRD) [PMID 11719186, 24981860, 25043052, 26344197, 26496610, 33961781]; EXOSC7 (IntAct/DIP/BioGRID/HPRD) [PMID 11719186, 24981860, 25043052, 26186194, 26344197, 26496610 and 3 more]; EXOSC8 (BIND/IntAct/DIP/BioGRID/HPRD) [PMID 11719186, 12419256, 15231747, 21516116, 24981860, 25043052 and 10 more]; EXOSC9 (IntAct/DIP/BioGRID/HPRD) [PMID 11719186, 22939629, 24981860, 25043052, 26344197, 26496610 and 2 more]; FCHO1 (IntAct/BioGRID) [PMID 25416956, 31515488, 32296183]; FGF1 (BioGRID) [PMID 33961781]; FH (IntAct/BioGRID) [PMID 32296183]; FHL3 (BioGRID) [PMID 30217970]; FZR1 (BioGRID) [PMID 33306668]; GIGYF2 (IntAct/BioGRID) [PMID 24981860, 33961781]; GNL3L (IntAct/BioGRID) [PMID 26496610]; GOLGA2 (IntAct/BioGRID) [PMID 25416956]; HBS1L (IntAct/BioGRID) [PMID 24981860, 27345150, 33961781]; HNF4A (BIND) [PMID 14988562]; HOXC4 (IntAct/BioGRID) [PMID 32296183].
EXOSC5 interacts with IKZF3 (IntAct/BioGRID) [PMID 25416956, 31515488, 32296183]; KCTD13 (IntAct/BioGRID) [PMID 32296183]; KIAA1217 (IntAct/BioGRID) [PMID 16189514]; KRT13 (IntAct/BioGRID) [PMID 25416956]; KRT27 (IntAct/BioGRID) [PMID 32296183]; KRT31 (IntAct/BioGRID) [PMID 32296183, 34133714]; KRT34 (IntAct/BioGRID) [PMID 32296183]; KRT35 (IntAct/BioGRID) [PMID 32296183]; LCA5L (IntAct/BioGRID) [PMID 32296183]; LIPG (BIND/IntAct/BioGRID) [PMID 15231747]; LRMDA (BioGRID) [PMID 32296183]; LRP4 (IntAct/BioGRID) [PMID 26496610]; LSM3 (BioGRID) [PMID 30217970]; LSM5 (BIND/IntAct/BioGRID/HPRD) [PMID 15231747]; LZTS2 (IntAct/BioGRID) [PMID 32296183]; MAX (BIND) [PMID 12808131]; MEN1 (BioGRID) [PMID 35850772]; MEOX2 (BioGRID) [PMID 32296183]; MEPCE (BioGRID) [PMID 17643375]; MPHOSPH6 (IntAct/BioGRID) [PMID 24981860, 26344197, 26496610, 28877463, 33961781, 35831314]; MRPL41 (IntAct/BioGRID) [PMID 26496610]; MTMR3 (IntAct/BioGRID) [PMID 32296183]; MTREX (IntAct/BioGRID/HPRD) [PMID 11719186, 24981860, 26496610, 33961781, 35831314]; MYLIP (IntAct/BioGRID) [PMID 32296183]; NKAPD1 (IntAct/BioGRID) [PMID 32296183].
EXOSC5 interacts with NMI (BioGRID) [PMID 30217970]; NOL11 (BioGRID) [PMID 33961781]; NPM1 (BioGRID) [PMID 35271311]; NUP210 (BIND/IntAct/BioGRID/HPRD) [PMID 15231747]; OBSL1 (BioGRID) [PMID 31343991]; OGDH (IntAct/BioGRID) [PMID 26496610]; ONECUT1 (BIND) [PMID 14988562]; OSTM1 (BioGRID) [PMID 32188736]; PA2G4 (BIND/IntAct/BioGRID/HPRD) [PMID 15231747]; PALS2 (HPRD) [PMID 11719186]; PEG10 (IntAct/BioGRID) [PMID 32296183, 34133714]; PHB1 (BioGRID) [PMID 27025967]; PICK1 (IntAct/BioGRID) [PMID 32296183]; PIH1D2 (IntAct/BioGRID) [PMID 32296183]; PKM (BIND/IntAct/BioGRID/HPRD) [PMID 15231747]; POLR2L (BioGRID/HPRD) [PMID 15231747]; PRDM6 (IntAct/BioGRID) [PMID 32296183]; PSIP1 (BioGRID) [PMID 22939629]; PSMA1 (BioGRID) [PMID 26344197]; PSMA2 (BioGRID) [PMID 26344197]; PSMA3 (BioGRID) [PMID 26344197]; PSMA4 (BioGRID) [PMID 26344197]; PSMA5 (BioGRID) [PMID 26344197]; PSMA6 (BioGRID) [PMID 26344197]; PSPC1 (BioGRID) [PMID 35271311].
EXOSC5 interacts with PTEN (BioGRID) [PMID 31685992]; PWP2 (BioGRID) [PMID 33961781]; RARA (BioGRID) [PMID 35271311]; RBM7 (IntAct/BioGRID) [PMID 24981860, 26496610, 33961781, 35271311]; RECQL4 (BioGRID) [PMID 29229926]; REL (IntAct/BioGRID) [PMID 25416956, 32296183]; RPL19 (BioGRID) [PMID 35271311]; RPL36 (IntAct/BioGRID) [PMID 26496610]; RPS16 (IntAct/BioGRID) [PMID 26496610, 35271311]; RPS7 (IntAct/BioGRID) [PMID 26496610]; SCLY (IntAct/BioGRID) [PMID 26496610]; SF3A1 (BioGRID) [PMID 35831314]; SFPQ (BIND/IntAct/BioGRID/HPRD) [PMID 15231747]; SH3GLB1 (BioGRID) [PMID 30217970]; SH3GLB2 (BioGRID) [PMID 30217970]; SHISA6 (IntAct/BioGRID) [PMID 32296183]; SNRNP70 (BioGRID) [PMID 29802200]; SNW1 (IntAct/BioGRID) [PMID 32296183]; SOX2 (BioGRID) [PMID 34732716]; SPTA1 (IntAct/BioGRID) [PMID 32296183]; SRPK3 (IntAct/BioGRID) [PMID 23602568]; STAU1 (BioGRID) [PMID 36232890]; STING1 (IntAct) [PMID 29251827]; TAF1 (BIND) [PMID 12808131]; TBL3 (IntAct/BioGRID) [PMID 26496610].
EXOSC5 interacts with TCAF1 (BioGRID) [PMID 33961781]; TENT4B (BioGRID) [PMID 26496610]; TERF2IP (IntAct/BioGRID) [PMID 24981860]; TEX11 (BioGRID) [PMID 30217970]; TFIP11 (IntAct/BioGRID) [PMID 32296183, 34133714]; THOP1 (BioGRID) [PMID 24981860]; TJP2 (IntAct/BioGRID) [PMID 26496610]; TLE5 (IntAct/BioGRID) [PMID 32296183]; TNFAIP1 (IntAct/BioGRID) [PMID 25416956, 32296183]; TOP2A (BioGRID) [PMID 35271311]; TP53BP1 (IntAct/BioGRID) [PMID 29656893]; TPI1 (BioGRID) [PMID 26344197]; TRIB3 (IntAct/BioGRID) [PMID 32296183]; TRIM54 (IntAct/BioGRID) [PMID 25416956, 32296183]; TRIM62 (IntAct/BioGRID) [PMID 32296183]; TRIM67 (BioGRID) [PMID 36215168]; UFL1 (BioGRID) [PMID 32807901]; UTP15 (BioGRID) [PMID 33961781]; UTP4 (BioGRID) [PMID 33961781]; WDR3 (IntAct/BioGRID) [PMID 26496610]; WDR43 (BioGRID) [PMID 33961781]; WDR75 (IntAct/BioGRID) [PMID 26496610, 33961781]; XPO1 (BioGRID) [PMID 26673895]; YTHDF3 (BioGRID) [PMID 34133714]; ZC3H18 (BioGRID) [PMID 29298432].
EXOSC5 interacts with ZC3HAV1 (IntAct/DIP) [PMID 17185417]; ZCCHC8 (IntAct/BioGRID) [PMID 24981860, 33961781]; ZFC3H1 (IntAct/BioGRID) [PMID 24981860, 33961781]; ZFP90 (IntAct/BioGRID) [PMID 32296183]; ZMAT1 (BioGRID) [PMID 32296183]; ZNF420 (IntAct/BioGRID) [PMID 32296183]; ZNF558 (BIND/IntAct/BioGRID/HPRD) [PMID 15231747]; ZNF620 (IntAct/BioGRID) [PMID 32296183]; ZNF655 (IntAct/BioGRID) [PMID 32296183]; ZNF792 (IntAct/BioGRID) [PMID 32296183]; ZRANB1 (BioGRID) [PMID 35944360].
EXOSC5 is affected by magnesium(2+) (IntAct) [PMID 14681455, 17174896, 20531386, 23352926, 23439679, 23910895 and 2 more].
EXOSC5 is in a complex with DIS3 (IntAct/CORUM) [PMID 11719186, 14681455, 17174896, 20531386, 23352926, 23439679 and 3 more]; DIS3L (IntAct/CORUM) [PMID 14681455, 17174896, 20531386, 20531389, 23352926, 23439679 and 3 more]; EXOSC1 (IntAct/CORUM) [PMID 11719186, 14681455, 17174896, 20531386, 20531389, 23352926 and 4 more]; EXOSC10 (IntAct/CORUM) [PMID 11719186, 14681455, 17174896, 20531386, 20531389, 23352926 and 4 more]; EXOSC2 (IntAct/CORUM) [PMID 11719186, 14681455, 17174896, 20531386, 20531389, 23352926 and 4 more]; EXOSC3 (IntAct/CORUM) [PMID 11719186, 14681455, 17174896, 20531386, 20531389, 23352926 and 4 more]; EXOSC4 (IntAct/CORUM) [PMID 11719186, 14681455, 17174896, 20531386, 20531389, 23352926 and 4 more]; EXOSC6 (IntAct/CORUM) [PMID 11719186, 14681455, 17174896, 20531386, 20531389, 23352926 and 4 more]; EXOSC7 (IntAct/CORUM) [PMID 11719186, 14681455, 17174896, 20531386, 20531389, 23352926 and 4 more]; EXOSC8 (IntAct/CORUM) [PMID 11719186, 14681455, 17174896, 20531386, 20531389, 23352926 and 4 more]; EXOSC9 (IntAct/CORUM) [PMID 11719186, 14681455, 17174896, 20531386, 20531389, 23352926 and 4 more]; MPHOSPH6 (CORUM) [PMID 20531389].